Nematocyst
Homo sapiens, Harmonizome dataset COMPARTMENTS Text-mining Protein Localization Evidence Scores 2025

An organelle found in cnidoblast (nematoblast) cells. When matured, these stinging organelles store toxins and can deliver them when the cnidocil (a short extension of the cnidocyst) is stimulated by a prey or another stimulus. (Gene Ontology, GO_0042151)

Link: http://amigo.geneontology.org/amigo/term/GO:0042151
Set type: cellular component
Association: protein-cellular component associations from automated text-mining of biomedical literature
Measurement: association by text-mining

Genes (293):
SHPK PLA2G2A ZNF845 KCNA6 OPN3 LINS1 NVL TSR1 RAX2 OPRPN ZNF395 HMCN1 TIMM8A RETSAT DKK4 ZAN CTRL KCNA3 OPN5 ADIG DKK2 GLIPR2 NXNL1 ADAM7 F5
ASIC3 INTS11 GATD1 KCNA1 KCNA2 TRPA1 SLC25A40 SCN4A GRK7 HMHB1 PLB1 GRK3 NT5C1A TMEM37 HMCN2 OSER1 KCNC1 PAX4 AKR1B1 GALNS KCNC4 SCN2A PRDX5 KCNH2 GPR157
ADGRL1 CCL16 CYS1 SPECC1 ADGRL2 CROCC KCND3 ENTPD7 DR1 FMR1NB EEF1AKMT4-ECE2 ACSL5 USH1C PCP4L1 DKK3 ECE1 RHOD SP8 KCND2 GRK1 DKK1 RAX SERPINB4 ARGLU1 NRL
BMP5 LOC102724560 DPP3 KCNB1 COL18A1 TTF2 FSTL4 RCOR3 TRPV1 SPARC FSTL5 ACTR8 CTSZ TPT1 CACHD1 CRISP1 HADH GPR139 TBL1X PKD1 CRISP2 FBF1 ASIC2 FAM110A KLF8
MOSPD3 CDH23 RNF7 MARCKS SOX3 INA IGIP CRISP3 KRT76 BRDT SCN10A CALM3 CT45A1 AK8 KRTDAP HACD4 CTSA DCHS2 CDH17 CTHRC1 PTPN18 PLA2G10 SH2D3C SH3BGRL3 CALML4
CALML6 CALML5 CALML3 OPN4 IFNW1 EEF1B2 TXN2 FAIM PRM3 RBL1 HYPK HACD2 WWC1 KLF3 PRSS57 SH3BGRL SCGB1D1 CASR KLKB1 HMG20A H2BC21 STXBP6 CYP21A2 HSPA4 SERPINB9
POU4F2 TMPRSS11A DYSF DMWD DMKN CRYGB BMP1 DMBX1 ADHFE1 CTRB1 DMTF1 HACD3 NPFFR2 MMP14 SOX1 PIEZO1 PKDCC FOXJ3 CTSL CLDN23 PGC MGARP RDH8 GRK2 RPS6KA2
STK33 TRIM13 SH2D3A GRM1 PXDN CHIT1 SYTL5 PPIG COX19 NXNL2 SCN1A SCN3A PPIH CHRNA9 SDR9C7 SIX3 TONSL TSR2 THBS1 TPTEP2-CSNK1E HMG20B NAPG MECR SYTL3 SIAE
HSD17B6 SEMA5B HAL PLA2G3 LYNX1 SLC9B2 ESD PEX19 PXDNL LAP3 HACD1 BIN3 ATP23 CST2 AK3 ANXA5 PTGS1 SORD ADCY10 COL27A1 CHRD DEGS2 KNG1 RPS6KA3 CTSD
HSPE1 MIB2 PIWIL1 RCAN2 CABP1 TMPRSS3 NTM ATPAF2 MSRB3 CTRB2 AK7 ASIC4 PUM3 ISX H1-10 CLYBL SCN7A PHF21A ALLC DCLRE1C BLMH TP53RK SLC4A9 CPA2 SPINK1
SCN11A WHR1 ACACA CREB1 SKIC3 ACER1 LCN2 BGN HMGN5 OXSR1 SYTL1 H2AC20 SNX10 H2AC19 SWI5 NPFF TRAPPC3 PAX6 CTSB SLC9B1 RPAP3 FGB SRPX2 HMMR MBTPS1
NDNF KCNC2 GDA SFI1 PLA2G15 FAT2 GFER AS3MT ACR CFAP20 JUN CIAPIN1 PCOLCE TMX1 SLC16A8 SLC4A10 HCFC2 RPS6KA1
